Kinase: CDK6 (cyclin dependent kinase 6)
Species: Homo sapiens
Database: PTMsigDB
Category: kinase substrate sites curated by PhosphoSitePlus

Substrates and sites (17):
- FLNA (filamin A): S2152; S1459
- TSC2 (TSC complex subunit 2): S1452; S1217
- CDKN1A (cyclin dependent kinase inhibitor 1A): S130
- TFE3 (transcription factor binding to IGHM enhancer 3): S246
- CDKN1B (cyclin dependent kinase inhibitor 1B): T187; S10
- TP53 (tumor protein p53): R249
- CELF1 (CUGBP Elav-like family member 1): S302
- RB1 (RB transcriptional corepressor 1): S780; T826; S795; S788; S612; T821; S807; S811
- ELAVL1 (ELAV like RNA binding protein 1): S202
- PKM (pyruvate kinase M1/2): S37; S37
- NPM1 (nucleophosmin 1): T199
- EGLN2 (egl-9 family hypoxia inducible factor 2): S130
- FOXM1 (forkhead box M1): T510; T611; S508; S522; T627; S704; S489; T600; T620; S451
- PFKFB3 (6-phosphofructo-2-kinase/fructose-2,6-biphosphatase 3): S467; T463
- RUNX1 (RUNX family transcription factor 1): S276; S48; T300; S424; S303; S293
- TFEB (transcription factor EB): S467; T331; S142; S114
- RBL2 (RB transcriptional corepressor like 2): T401; S672; S1035
